# regulation of muscle organ development

Organism: Homo sapiens
Source: Harmonizome dataset GO Biological Process Annotations 2015
Set type: biological process

Any process that modulates the frequency, rate or extent of muscle development. (Gene Ontology, GO_0048634)

Genes (96):
- ACVR1 (activin A receptor type 1)
- ADRB1 (adrenoceptor beta 1)
- AKAP6 (A-kinase anchoring protein 6)
- BCL2 (BCL2 apoptosis regulator)
- BDNF (brain derived neurotrophic factor)
- BMAL1 (basic helix-loop-helix ARNT like 1)
- BMP10 (bone morphogenetic protein 10)
- BMP2 (bone morphogenetic protein 2)
- BMP4 (bone morphogenetic protein 4)
- CAV3 (caveolin 3)
- CCNB1 (cyclin B1)
- CDK1 (cyclin dependent kinase 1)
- CDON (cell adhesion associated, oncogene regulated)
- CENPF (centromere protein F)
- COL14A1 (collagen type XIV alpha 1 chain)
- CYP26B1 (cytochrome P450 family 26 subfamily B member 1)
- DDX17 (DEAD-box helicase 17)
- DDX5 (DEAD-box helicase 5)
- DKK1 (dickkopf Wnt signaling pathway inhibitor 1)
- EFNB2 (ephrin B2)
- ERBB4 (erb-b2 receptor tyrosine kinase 4)
- FBXO22 (F-box protein 22)
- FGF2 (fibroblast growth factor 2)
- FGF20 (fibroblast growth factor 20)
- FGF3 (fibroblast growth factor 3)
- FGF8 (fibroblast growth factor 8)
- FGF9 (fibroblast growth factor 9)
- FGFR1 (fibroblast growth factor receptor 1)
- FGFR2 (fibroblast growth factor receptor 2)
- GATA4 (GATA binding protein 4)
- GATA6 (GATA binding protein 6)
- GJA1 (gap junction protein alpha 1)
- GPC1 (glypican 1)
- GREM1 (gremlin 1, DAN family BMP antagonist)
- GSK3A (glycogen synthase kinase 3 alpha)
- HDAC2 (histone deacetylase 2)
- HDAC4 (histone deacetylase 4)
- HDAC5 (histone deacetylase 5)
- HDAC9 (histone deacetylase 9)
- HEY2 (hes related family bHLH transcription factor with YRPW motif 2)
- HMGCR (3-hydroxy-3-methylglutaryl-CoA reductase)
- IL6 (interleukin 6)
- JPH2 (junctophilin 2)
- KLHL41 (kelch like family member 41)
- LEF1 (lymphoid enhancer binding factor 1)
- LRP6 (LDL receptor related protein 6)
- LUC7L (LUC7 like)
- MEF2C (myocyte enhancer factor 2C)
- MEGF10 (multiple EGF like domains 10)
- MRTFB (myocardin related transcription factor B)
- MSTN (myostatin)
- MTPN (myotrophin)
- MYF5 (myogenic factor 5)
- MYF6 (myogenic factor 6)
- MYOCD (myocardin)
- MYOD1 (myogenic differentiation 1)
- MYOG (myogenin)
- NKX2-5 (NK2 homeobox 5)
- NOG (noggin)
- NOTCH1 (notch receptor 1)
- NR1D2 (nuclear receptor subfamily 1 group D member 2)
- NRAS (NRAS proto-oncogene, GTPase)
- NRG1 (neuregulin 1)
- PI16 (peptidase inhibitor 16)
- PRICKLE1 (prickle planar cell polarity protein 1)
- RBP4 (retinol binding protein 4)
- RBPJ (recombination signal binding protein for immunoglobulin kappa J region)
- RPS6KB1 (ribosomal protein S6 kinase B1)
- S100B (S100 calcium binding protein B)
- SAV1 (salvador family WW domain containing protein 1)
- SFMBT1 (Scm like with four mbt domains 1)
- SHH (sonic hedgehog signaling molecule)
- SHOX2 (SHOX homeobox 2)
- SIRT2 (sirtuin 2)
- SIX1 (SIX homeobox 1)
- SIX4 (SIX homeobox 4)
- SMAD3 (SMAD family member 3)
- SOX15 (SRY-box transcription factor 15)
- SOX17 (SRY-box transcription factor 17)
- TBX1 (T-box transcription factor 1)
- TBX2 (T-box transcription factor 2)
- TBX20 (T-box transcription factor 20)
- TBX5 (T-box transcription factor 5)
- TCF7L2 (transcription factor 7 like 2)
- TGFB1 (transforming growth factor beta 1)
- TGFBR2 (transforming growth factor beta receptor 2)
- TP73 (tumor protein p73)
- TSC22D3 (TSC22 domain family member 3)
- TWIST1 (twist family bHLH transcription factor 1)
- UQCC2 (ubiquinol-cytochrome c reductase complex assembly factor 2)
- USP19 (ubiquitin specific peptidase 19)
- USP2 (ubiquitin specific peptidase 2)
- WNT10B (Wnt family member 10B)
- WNT2 (Wnt family member 2)
- WNT3A (Wnt family member 3A)
- YBX3 (Y-box binding protein 3)

Link: http://amigo.geneontology.org/amigo/term/GO:0048634
